microRNA set: apoptotic signaling pathway (GO:0097190)
Species: Homo sapiens
Database: miEAA, GO Annotations indirect mature

microRNAs (708):
hsa-let-7a-3p, hsa-let-7a-5p, hsa-let-7b-3p, hsa-let-7b-5p, hsa-let-7c-5p, hsa-let-7e-5p, hsa-let-7f-1-3p, hsa-let-7f-2-3p, hsa-let-7g-5p, hsa-miR-1-3p, hsa-miR-101-3p, hsa-miR-103a-2-5p, hsa-miR-103a-3p, hsa-miR-106a-3p, hsa-miR-106a-5p, hsa-miR-106b-5p, hsa-miR-107, hsa-miR-10b-5p, hsa-miR-1185-1-3p, hsa-miR-1185-2-3p, hsa-miR-1200, hsa-miR-1204, hsa-miR-1207-5p, hsa-miR-122-5p, hsa-miR-1224-3p,
hsa-miR-1224-5p, hsa-miR-1225-3p, hsa-miR-1226-3p, hsa-miR-1227-3p, hsa-miR-1228-3p, hsa-miR-1234-3p, hsa-miR-1237-3p, hsa-miR-1238-3p, hsa-miR-124-3p, hsa-miR-1245b-3p, hsa-miR-1246, hsa-miR-1252-3p, hsa-miR-1253, hsa-miR-1257, hsa-miR-125a-3p, hsa-miR-125a-5p, hsa-miR-125b-1-3p, hsa-miR-125b-2-3p, hsa-miR-125b-5p, hsa-miR-1261, hsa-miR-1264, hsa-miR-1265, hsa-miR-1267, hsa-miR-1268a, hsa-miR-1268b,
hsa-miR-1272, hsa-miR-1273h-5p, hsa-miR-1277-5p, hsa-miR-128-3p, hsa-miR-1289, hsa-miR-129-5p, hsa-miR-1292-3p, hsa-miR-1296-5p, hsa-miR-1303, hsa-miR-1304-5p, hsa-miR-130a-3p, hsa-miR-130b-3p, hsa-miR-130b-5p, hsa-miR-1324, hsa-miR-133a-3p, hsa-miR-134-3p, hsa-miR-1343-3p, hsa-miR-1343-5p, hsa-miR-138-2-3p, hsa-miR-138-5p, hsa-miR-139-5p, hsa-miR-140-3p, hsa-miR-142-3p, hsa-miR-143-3p, hsa-miR-144-3p,
hsa-miR-145-5p, hsa-miR-146a-3p, hsa-miR-146a-5p, hsa-miR-1471, hsa-miR-147a, hsa-miR-148a-3p, hsa-miR-148b-3p, hsa-miR-149-5p, hsa-miR-150-5p, hsa-miR-152-3p, hsa-miR-153-5p, hsa-miR-155-5p, hsa-miR-15b-5p, hsa-miR-16-5p, hsa-miR-17-3p, hsa-miR-17-5p, hsa-miR-181a-5p, hsa-miR-1827, hsa-miR-183-5p, hsa-miR-185-5p, hsa-miR-186-3p, hsa-miR-186-5p, hsa-miR-18a-3p, hsa-miR-190a-3p, hsa-miR-1911-3p,
hsa-miR-1913, hsa-miR-1914-3p, hsa-miR-192-3p, hsa-miR-192-5p, hsa-miR-193b-3p, hsa-miR-194-5p, hsa-miR-196a-5p, hsa-miR-1976, hsa-miR-199a-3p, hsa-miR-199a-5p, hsa-miR-199b-3p, hsa-miR-19a-3p, hsa-miR-19a-5p, hsa-miR-19b-1-5p, hsa-miR-19b-2-5p, hsa-miR-200b-3p, hsa-miR-200c-3p, hsa-miR-203a-3p, hsa-miR-203a-5p, hsa-miR-204-3p, hsa-miR-204-5p, hsa-miR-205-3p, hsa-miR-208a-5p, hsa-miR-208b-5p, hsa-miR-20a-5p,
hsa-miR-20b-3p, hsa-miR-20b-5p, hsa-miR-21-3p, hsa-miR-21-5p, hsa-miR-210-3p, hsa-miR-210-5p, hsa-miR-211-5p, hsa-miR-2110, hsa-miR-2114-5p, hsa-miR-2115-3p, hsa-miR-2116-5p, hsa-miR-214-3p, hsa-miR-214-5p, hsa-miR-215-5p, hsa-miR-216a-3p, hsa-miR-216b-5p, hsa-miR-218-1-3p, hsa-miR-218-5p, hsa-miR-219b-3p, hsa-miR-22-5p, hsa-miR-221-3p, hsa-miR-221-5p, hsa-miR-222-5p, hsa-miR-223-5p, hsa-miR-224-3p,
hsa-miR-224-5p, hsa-miR-2276-5p, hsa-miR-2392, hsa-miR-24-3p, hsa-miR-25-3p, hsa-miR-26a-1-3p, hsa-miR-26b-5p, hsa-miR-27a-3p, hsa-miR-27b-3p, hsa-miR-296-5p, hsa-miR-297, hsa-miR-298, hsa-miR-29a-3p, hsa-miR-29b-3p, hsa-miR-29c-3p, hsa-miR-301a-3p, hsa-miR-301a-5p, hsa-miR-301b-3p, hsa-miR-301b-5p, hsa-miR-302a-3p, hsa-miR-302b-3p, hsa-miR-302b-5p, hsa-miR-302c-3p, hsa-miR-302d-3p, hsa-miR-302d-5p,
hsa-miR-302e, hsa-miR-3064-3p, hsa-miR-30a-3p, hsa-miR-30a-5p, hsa-miR-30b-3p, hsa-miR-30b-5p, hsa-miR-30c-1-3p, hsa-miR-30c-2-3p, hsa-miR-30c-5p, hsa-miR-30d-3p, hsa-miR-30d-5p, hsa-miR-30e-3p, hsa-miR-30e-5p, hsa-miR-3120-5p, hsa-miR-3121-3p, hsa-miR-3124-3p, hsa-miR-3126-3p, hsa-miR-3128, hsa-miR-3129-5p, hsa-miR-3138, hsa-miR-3140-3p, hsa-miR-3141, hsa-miR-3145-5p, hsa-miR-3147, hsa-miR-3148,
hsa-miR-3150a-3p, hsa-miR-3150b-3p, hsa-miR-3151-5p, hsa-miR-3155a, hsa-miR-3155b, hsa-miR-3167, hsa-miR-3171, hsa-miR-3175, hsa-miR-3178, hsa-miR-3182, hsa-miR-3184-5p, hsa-miR-3191-5p, hsa-miR-32-5p, hsa-miR-3201, hsa-miR-323a-5p, hsa-miR-324-3p, hsa-miR-324-5p, hsa-miR-326, hsa-miR-328-5p, hsa-miR-329-3p, hsa-miR-330-3p, hsa-miR-330-5p, hsa-miR-331-3p, hsa-miR-335-5p, hsa-miR-338-5p,
hsa-miR-340-3p, hsa-miR-342-3p, hsa-miR-345-3p, hsa-miR-346, hsa-miR-34a-5p, hsa-miR-34b-5p, hsa-miR-34c-5p, hsa-miR-3606-5p, hsa-miR-3609, hsa-miR-361-3p, hsa-miR-361-5p, hsa-miR-3613-3p, hsa-miR-3614-3p, hsa-miR-362-3p, hsa-miR-362-5p, hsa-miR-3622a-3p, hsa-miR-3622a-5p, hsa-miR-3622b-3p, hsa-miR-363-3p, hsa-miR-3652, hsa-miR-365a-3p, hsa-miR-3660, hsa-miR-3662, hsa-miR-3665, hsa-miR-3666,
hsa-miR-367-3p, hsa-miR-367-5p, hsa-miR-3671, hsa-miR-3675-3p, hsa-miR-3679-3p, hsa-miR-3680-3p, hsa-miR-3681-3p, hsa-miR-3682-5p, hsa-miR-3689a-3p, hsa-miR-3689b-3p, hsa-miR-3689c, hsa-miR-3689d, hsa-miR-371b-5p, hsa-miR-372-3p, hsa-miR-373-3p, hsa-miR-374a-5p, hsa-miR-374c-5p, hsa-miR-375-3p, hsa-miR-376a-3p, hsa-miR-376b-3p, hsa-miR-376c-3p, hsa-miR-377-3p, hsa-miR-378a-5p, hsa-miR-378j, hsa-miR-382-5p,
hsa-miR-383-3p, hsa-miR-3915, hsa-miR-3918, hsa-miR-3921, hsa-miR-3924, hsa-miR-3926, hsa-miR-3928-3p, hsa-miR-3929, hsa-miR-3934-5p, hsa-miR-3940-5p, hsa-miR-3941, hsa-miR-3973, hsa-miR-412-3p, hsa-miR-421, hsa-miR-423-5p, hsa-miR-425-5p, hsa-miR-4251, hsa-miR-4264, hsa-miR-4269, hsa-miR-4271, hsa-miR-4276, hsa-miR-4277, hsa-miR-4280, hsa-miR-4284, hsa-miR-4287,
hsa-miR-429, hsa-miR-4293, hsa-miR-4295, hsa-miR-4300, hsa-miR-4308, hsa-miR-4310, hsa-miR-4311, hsa-miR-4312, hsa-miR-4313, hsa-miR-4319, hsa-miR-4324, hsa-miR-4325, hsa-miR-4328, hsa-miR-4424, hsa-miR-4425, hsa-miR-4428, hsa-miR-4430, hsa-miR-4433a-3p, hsa-miR-4435, hsa-miR-4437, hsa-miR-4438, hsa-miR-4446-5p, hsa-miR-4447, hsa-miR-4450, hsa-miR-4457,
hsa-miR-4463, hsa-miR-4468, hsa-miR-4469, hsa-miR-4472, hsa-miR-4475, hsa-miR-4478, hsa-miR-448, hsa-miR-4486, hsa-miR-4487, hsa-miR-449a, hsa-miR-449b-5p, hsa-miR-4505, hsa-miR-4506, hsa-miR-4507, hsa-miR-4508, hsa-miR-450a-1-3p, hsa-miR-4514, hsa-miR-4517, hsa-miR-4520-3p, hsa-miR-4524a-3p, hsa-miR-4524b-3p, hsa-miR-4526, hsa-miR-454-3p, hsa-miR-4633-3p, hsa-miR-4640-5p,
hsa-miR-4642, hsa-miR-4645-5p, hsa-miR-4646-5p, hsa-miR-4649-3p, hsa-miR-4651, hsa-miR-4652-3p, hsa-miR-4653-5p, hsa-miR-4659a-5p, hsa-miR-4659b-5p, hsa-miR-4666b, hsa-miR-4667-3p, hsa-miR-4668-3p, hsa-miR-4671-3p, hsa-miR-4673, hsa-miR-4674, hsa-miR-4677-5p, hsa-miR-4680-5p, hsa-miR-4682, hsa-miR-4684-3p, hsa-miR-4684-5p, hsa-miR-4685-3p, hsa-miR-4689, hsa-miR-4691-5p, hsa-miR-4692, hsa-miR-4694-3p,
hsa-miR-4694-5p, hsa-miR-4704-3p, hsa-miR-4708-5p, hsa-miR-4710, hsa-miR-4711-3p, hsa-miR-4720-5p, hsa-miR-4722-3p, hsa-miR-4722-5p, hsa-miR-4723-5p, hsa-miR-4724-5p, hsa-miR-4725-3p, hsa-miR-4726-5p, hsa-miR-4731-5p, hsa-miR-4732-3p, hsa-miR-4736, hsa-miR-4742-5p, hsa-miR-4743-3p, hsa-miR-4747-5p, hsa-miR-4753-3p, hsa-miR-4755-3p, hsa-miR-4755-5p, hsa-miR-4763-3p, hsa-miR-4766-5p, hsa-miR-4768-3p, hsa-miR-4768-5p,
hsa-miR-4770, hsa-miR-4775, hsa-miR-4776-3p, hsa-miR-4781-3p, hsa-miR-4784, hsa-miR-4786-5p, hsa-miR-4789-3p, hsa-miR-4789-5p, hsa-miR-4790-3p, hsa-miR-4791, hsa-miR-4793-5p, hsa-miR-4796-3p, hsa-miR-4797-3p, hsa-miR-4799-3p, hsa-miR-484, hsa-miR-485-3p, hsa-miR-485-5p, hsa-miR-491-5p, hsa-miR-495-3p, hsa-miR-496, hsa-miR-4999-3p, hsa-miR-5000-5p, hsa-miR-5002-5p, hsa-miR-5004-3p, hsa-miR-5006-3p,
hsa-miR-5009-3p, hsa-miR-500b-5p, hsa-miR-5011-3p, hsa-miR-5011-5p, hsa-miR-502-5p, hsa-miR-504-5p, hsa-miR-505-3p, hsa-miR-506-5p, hsa-miR-5088-3p, hsa-miR-5089-5p, hsa-miR-5090, hsa-miR-511-3p, hsa-miR-512-3p, hsa-miR-516a-3p, hsa-miR-516b-3p, hsa-miR-516b-5p, hsa-miR-518c-5p, hsa-miR-5191, hsa-miR-5192, hsa-miR-5193, hsa-miR-5194, hsa-miR-5195-5p, hsa-miR-5196-3p, hsa-miR-5196-5p, hsa-miR-5197-5p,
hsa-miR-519a-3p, hsa-miR-519b-3p, hsa-miR-519c-3p, hsa-miR-519d-3p, hsa-miR-520a-3p, hsa-miR-520b-3p, hsa-miR-520c-3p, hsa-miR-520d-3p, hsa-miR-520e-3p, hsa-miR-520f-3p, hsa-miR-520g-3p, hsa-miR-520h, hsa-miR-522-3p, hsa-miR-526b-3p, hsa-miR-539-3p, hsa-miR-541-3p, hsa-miR-544b, hsa-miR-548ah-5p, hsa-miR-548ao-5p, hsa-miR-548au-3p, hsa-miR-548ax, hsa-miR-548az-5p, hsa-miR-548c-3p, hsa-miR-548n, hsa-miR-548s,
hsa-miR-548t-5p, hsa-miR-548v, hsa-miR-556-5p, hsa-miR-5571-5p, hsa-miR-5579-3p, hsa-miR-5580-3p, hsa-miR-5582-3p, hsa-miR-5585-5p, hsa-miR-5588-5p, hsa-miR-5589-5p, hsa-miR-5590-5p, hsa-miR-5591-5p, hsa-miR-562, hsa-miR-564, hsa-miR-567, hsa-miR-5682, hsa-miR-5688, hsa-miR-5692a, hsa-miR-5698, hsa-miR-5787, hsa-miR-580-3p, hsa-miR-582-5p, hsa-miR-584-3p, hsa-miR-585-3p, hsa-miR-590-3p,
hsa-miR-593-3p, hsa-miR-595, hsa-miR-598-3p, hsa-miR-603, hsa-miR-605-5p, hsa-miR-607, hsa-miR-6072, hsa-miR-6073, hsa-miR-6076, hsa-miR-608, hsa-miR-6088, hsa-miR-6090, hsa-miR-6124, hsa-miR-6134, hsa-miR-615-3p, hsa-miR-616-3p, hsa-miR-6165, hsa-miR-619-5p, hsa-miR-623, hsa-miR-627-3p, hsa-miR-636, hsa-miR-640, hsa-miR-642a-3p, hsa-miR-642a-5p, hsa-miR-642b-3p,
hsa-miR-642b-5p, hsa-miR-647, hsa-miR-6499-3p, hsa-miR-6500-5p, hsa-miR-6504-3p, hsa-miR-6506-5p, hsa-miR-651-3p, hsa-miR-6514-3p, hsa-miR-654-5p, hsa-miR-655-3p, hsa-miR-657, hsa-miR-659-3p, hsa-miR-660-3p, hsa-miR-665, hsa-miR-670-3p, hsa-miR-670-5p, hsa-miR-6715b-5p, hsa-miR-6716-5p, hsa-miR-6719-3p, hsa-miR-6726-5p, hsa-miR-6727-3p, hsa-miR-6730-3p, hsa-miR-6731-5p, hsa-miR-6734-3p, hsa-miR-6734-5p,
hsa-miR-6735-3p, hsa-miR-6738-5p, hsa-miR-6739-5p, hsa-miR-6741-5p, hsa-miR-6742-3p, hsa-miR-6742-5p, hsa-miR-6746-5p, hsa-miR-6747-3p, hsa-miR-6748-5p, hsa-miR-6749-3p, hsa-miR-6752-3p, hsa-miR-6753-5p, hsa-miR-6754-3p, hsa-miR-6756-5p, hsa-miR-6757-3p, hsa-miR-6763-5p, hsa-miR-6764-3p, hsa-miR-6765-3p, hsa-miR-6766-5p, hsa-miR-6769a-5p, hsa-miR-6769b-5p, hsa-miR-6771-3p, hsa-miR-6771-5p, hsa-miR-6775-5p, hsa-miR-6778-3p,
hsa-miR-6779-5p, hsa-miR-6780a-5p, hsa-miR-6780b-5p, hsa-miR-6782-5p, hsa-miR-6783-3p, hsa-miR-6784-5p, hsa-miR-6785-3p, hsa-miR-6787-3p, hsa-miR-6788-5p, hsa-miR-6790-3p, hsa-miR-6791-3p, hsa-miR-6792-3p, hsa-miR-6795-5p, hsa-miR-6796-5p, hsa-miR-6797-3p, hsa-miR-6801-3p, hsa-miR-6803-5p, hsa-miR-6808-5p, hsa-miR-6809-3p, hsa-miR-6810-3p, hsa-miR-6811-3p, hsa-miR-6814-5p, hsa-miR-6817-3p, hsa-miR-6818-3p, hsa-miR-6818-5p,
hsa-miR-6820-5p, hsa-miR-6821-3p, hsa-miR-6821-5p, hsa-miR-6824-3p, hsa-miR-6825-5p, hsa-miR-6827-3p, hsa-miR-6827-5p, hsa-miR-6828-5p, hsa-miR-6829-3p, hsa-miR-6832-3p, hsa-miR-6833-3p, hsa-miR-6836-3p, hsa-miR-6839-5p, hsa-miR-6842-3p, hsa-miR-6844, hsa-miR-6845-3p, hsa-miR-6846-3p, hsa-miR-6847-3p, hsa-miR-6849-3p, hsa-miR-6851-5p, hsa-miR-6852-5p, hsa-miR-6858-5p, hsa-miR-6867-3p, hsa-miR-6867-5p, hsa-miR-6868-5p,
hsa-miR-6870-5p, hsa-miR-6871-3p, hsa-miR-6873-3p, hsa-miR-6874-5p, hsa-miR-6880-3p, hsa-miR-6882-3p, hsa-miR-6884-5p, hsa-miR-6885-3p, hsa-miR-6885-5p, hsa-miR-6887-3p, hsa-miR-6887-5p, hsa-miR-6888-3p, hsa-miR-6889-3p, hsa-miR-6891-3p, hsa-miR-6892-3p, hsa-miR-6892-5p, hsa-miR-6893-5p, hsa-miR-6895-3p, hsa-miR-6895-5p, hsa-miR-7-5p, hsa-miR-708-5p, hsa-miR-7107-5p, hsa-miR-7108-3p, hsa-miR-7109-5p, hsa-miR-7110-3p,
hsa-miR-7111-5p, hsa-miR-7113-3p, hsa-miR-7150, hsa-miR-7151-3p, hsa-miR-7153-3p, hsa-miR-7157-5p, hsa-miR-7158-5p, hsa-miR-7160-5p, hsa-miR-7162-5p, hsa-miR-744-3p, hsa-miR-760, hsa-miR-764, hsa-miR-766-3p, hsa-miR-766-5p, hsa-miR-767-5p, hsa-miR-769-3p, hsa-miR-7703, hsa-miR-7843-3p, hsa-miR-7847-3p, hsa-miR-7849-3p, hsa-miR-7855-5p, hsa-miR-7977, hsa-miR-8055, hsa-miR-8066, hsa-miR-8071,
hsa-miR-8073, hsa-miR-8076, hsa-miR-8084, hsa-miR-8085, hsa-miR-8086, hsa-miR-8485, hsa-miR-873-5p, hsa-miR-876-3p, hsa-miR-876-5p, hsa-miR-877-3p, hsa-miR-885-3p, hsa-miR-885-5p, hsa-miR-887-5p, hsa-miR-888-5p, hsa-miR-889-3p, hsa-miR-890, hsa-miR-892c-5p, hsa-miR-9-3p, hsa-miR-920, hsa-miR-92a-1-5p, hsa-miR-92a-2-5p, hsa-miR-92a-3p, hsa-miR-92b-3p, hsa-miR-93-3p, hsa-miR-93-5p,
hsa-miR-936, hsa-miR-939-3p, hsa-miR-939-5p, hsa-miR-940, hsa-miR-942-5p, hsa-miR-96-5p, hsa-miR-98-3p, hsa-miR-98-5p
